Gene set: Fetal Development-L1-Epicardial Fat Cells
Species: Homo sapiens
Database: Enrichr library Azimuth 2023
Set type: marker genes of a cell type
Resource: https://azimuth.hubmapconsortium.org/

Genes (9):
- RP11-572C15.6
- ITLN1 (intelectin 1)
- SULF1 (sulfatase 1)
- CCDC80 (coiled-coil domain containing 80)
- CFH (complement factor H)
- PLA2G2A (phospholipase A2 group IIA)
- PRG4 (proteoglycan 4)
- MSLN (mesothelin)
- AP000705.7
